phenylalanine-tRNA ligase activity
Rattus norvegicus, Gene Ontology annotations

Catalysis of the reaction: ATP + L-phenylalanine + tRNA(Phe) = AMP + diphosphate + L-phenylalanyl-tRNA(Phe).

Identifier: GO:0004826
Synonyms: phenylalanyl-tRNA synthetase activity
Parent terms: is a aminoacyl-tRNA ligase activity
Aspect: molecular function
Evidence codes: IBA biological aspect of ancestor; IEA electronic annotation; ISO sequence orthology; ISS sequence or structural similarity

Genes annotated directly (5):
- Fars2 (phenylalanyl-tRNA synthetase 2, mitochondrial): enables, IEA; ISS; IBA; ISO
- Farsa (phenylalanyl-tRNA synthetase subunit alpha): enables, IEA; ISS; IBA; ISO
- Farsb (phenylalanyl-tRNA synthetase subunit beta): enables, IEA; ISO
- Lrrc47 (leucine rich repeat containing 47): enables, IEA
- Syce2 (synaptonemal complex central element protein 2): enables, IEA
